Set: XRCC1
Species: Homo sapiens
Database: Harmonizome dataset Pathway Commons Protein-Protein Interactions
Description: X-ray repair complementing defective repair in Chinese hamster cells 1. The protein encoded by this gene is involved in the efficient repair of DNA single-strand breaks formed by exposure to ionizing radiation and alkylating agents. This protein interacts with DNA ligase III, polymerase beta and poly (ADP-ribose) polymerase to participate in the base excision repair pathway. It may play a role in DNA processing during meiogenesis and recombination in germ cells. A rare microsatellite polymorphism in this gene is associated with cancer in patients of varying radiosensitivity. [provided by RefSeq, Jul 2008] (NCBI Entrez Gene Database, 7515)
Link: http://www.ncbi.nlm.nih.gov/gene/7515
Set type: interacting protein
Association: protein-protein associations from low-throughput or high-throughput protein-protein interaction data
Measurement: association by data aggregation

Genes (517):
A1CF, ACLY, ADD3, AIMP1, AIMP2, ALKBH2, ALKBH5, ALYREF, ANXA2, APEX1, API5, APLF, APOBEC3C, APTX, ARID3A, ARID3B, ARL6IP5, ASCC3, ASF1A, ASF1B, ASPH, ATF2, ATIC, AUH, AZU1,
BANF1, BCLAF1, BRCA1, BYSL, C19orf53, C1QBP, CALD1, CALR, CAMSAP3, CAND1, CAPRIN1, CCAR1, CCDC59, CCDC86, CCDC88C, CCNO, CDH1, CDK2, CELF2, CENPV, CGGBP1, CHD1L, CHEK2, CIRBP, CMAS,
CMSS1, CMYA5, CNBP, COA5, COLGALT1, CPSF1, CPSF3, CPSF6, CPSF7, CRCP, CSDE1, CSNK2A1, CSNK2A2, CSTF1, CSTF3, CTCF, CTNND1, CTSG, CWF19L2, DARS1, DAZAP1, DBR1, DDB1, DDB2, DDX1,
DDX17, DDX18, DDX21, DDX28, DDX3X, DDX3Y, DDX42, DDX5, DDX54, DDX55, DDX56, DDX6, DECR2, DHX15, DHX9, DIS3, DIS3L2, DNAJC9, DR1, DRAP1, DTYMK, DUS3L, EED, EEF1E1, EHHADH,
EIF3A, EIF3B, EIF3C, EIF3D, EIF3E, EIF3I, EIF3L, EIF3M, EIF4B, EIF4H, ELAVL1, ELF1, EMG1, EML4, ENO1, EPB41, EPB41L2, EPB41L5, EPRS1, ERH, ERI1, EWSR1, EXOSC1, EXOSC10, EXOSC2,
EXOSC4, EXOSC5, EXOSC6, EXOSC7, EXOSC8, EXOSC9, FARP1, FASTKD2, FBL, FGFBP1, FMR1, FN1, FOXK1, FOXK2, FTSJ3, FUBP1, FUBP3, FUS, FXR1, FYN, G3BP1, G3BP2, GDF15, GEMIN5, GFAP,
GLUD1, GPATCH4, GRSF1, GTF2I, H1-0, H1-1, H1-10, H1-2, H1-3, H1-4, H1-5, H2AX, H2BC1, H4C6, HDLBP, HMGA1, HMGA2, HMGB1, HMGB2, HMGB3, HNF1A, HNRNPA0, HNRNPA1, HNRNPA2B1, HNRNPA3,
HNRNPAB, HNRNPC, HNRNPD, HNRNPDL, HNRNPF, HNRNPH1, HNRNPH3, HNRNPK, HNRNPL, HNRNPLL, HNRNPM, HNRNPR, HNRNPU, HNRNPUL1, HP1BP3, HSPA1B, HSPA7, HSPA8, HSPA9, IARS1, IGF2BP1, IGF2BP2, IGF2BP3, ILF2, ILF3,
IMPDH2, INTS3, IQGAP1, KARS1, KCNAB1, KCNAB2, KHDRBS1, KHSRP, KIFC1, KLF16, KPNA2, LAMA5, LARS1, LDHA, LIG3, LIN28B, LLGL2, LRPPRC, LRRC59, LSM1, LSM14A, LSM14B, LSM2, LSM3, LSM6,
LSM7, LUC7L2, LYZ, MACF1, MAP4, MARCKS, MARK2, MARS1, MATR3, MAZ, MCM3, METTL17, MGME1, MGMT, MNDA, MOGS, MORF4L2, MPG, MPO, MRPL12, MRPL16, MRPS18B, MRPS2, MRPS23, MRPS28,
MRPS9, MSH2, MSH3, MSH6, MSI2, MTDH, MTHFD1, MTHFD1L, MTREX, NAA38, NCAPG, NEIL1, NELFB, NELFE, NFAT5, NOL7, NONO, NOP9, NRF1, NUCLEOLIN, NUDT16, NUDT21, NUSAP1, NXF1, OGG1,
PABPC1, PABPN1, PARP1, PARP2, PATL1, PATZ1, PCBP1, PCBP2, PCNA, PECR, PEG10, PEG3, PES1, PKP3, PNKP, PNN, POLB, POLD1, POLD2, POLD3, POLDIP3, POLG, POLG2, POLI, POLK,
POLL, POLR1C, POLR1D, POLR2E, POLR2H, POLR3A, POLR3B, POLR3C, POLR3D, POLR3E, POLR3F, POLR3H, POLRMT, POU2F1, PPP1R10, PPT1, PRKDC, PRMT1, PRPF19, PRRC2A, PRRC2C, PSIP1, PSPC1, PTBP1, PTBP3,
PTCD1, PTRH1, PUF60, PUS7, QARS, RALY, RAMAC, RAN, RARS1, RASAL3, RBM10, RBM14, RBM19, RBM22, RBM27, RBM28, RBM3, RBM39, RBM4, RBM42, RBMS1, RBMX, RECQL, REPIN1, RFC1,
RFC2, RFC3, RFC4, RFC5, RNASE3, RNASEH1, RNF146, RNMT, RPA1, RPA2, RPA3, RPL17, RPL18, RPL19, RPL22, RPL23, RPL23A, RPL24, RPL26, RPL26L1, RPL27A, RPL3, RPL31, RPL32, RPL35,
RPL36A, RPL37, RPL38, RPL4, RPL5, RPL6, RPL8, RPP30, RPS10, RPS11, RPS12, RPS13, RPS14, RPS15A, RPS17, RPS18, RPS2, RPS23, RPS24, RPS25, RPS26, RPS27, RPS28, RPS29, RPS3,
RPS3A, RPS4X, RPS4Y1, RPS4Y2, RPS6, RPS7, RPS8, RPS9, RPUSD3, RSL1D1, RTCB, RTRAF, S100A16, SART1, SATB1, SCAF11, SEC22B, SEPTIN11, SERBP1, SET, SF3A1, SF3B2, SF3B3, SFPQ, SHMT2,
SLIRP, SMARCA5, SMARCAL1, SND1, SNRNP200, SNRPA1, SNRPB2, SNRPD1, SNRPD2, SNRPD3, SOX15, SOX9, SPATS2L, SPI1, SREK1, SRP14, SRP9, SRSF1, SRSF11, SRSF2, SRSF3, SRSF4, SRSF5, SRSF6, SRSF7,
SSB, SSBP1, SSRP1, STRAP, SUB1, SUMO1, SUMO2, SUPT5H, SYCP2, SYNCRIP, SYNE1, TAF15, TARDBP, TCEANC2, TDP1, TFAM, TFPI, THAP11, THRAP3, THYN1, TIA1, TIAL1, TIMELESS, TIMM13, TMEM214,
TOP1, TOP3A, TOX4, TP53, TRA2B, TRIM25, TRIM28, TRMT112, TRMT6, TRMT61A, TRMT61B, TSLIG2, TSLIG3A, TSLIG3B, TSN, TTN, TUBB, TXN, U2AF1, U2AF2, UBA52, UBAP2L, UBC, UHRF1, USP10,
USP39, XPA, XPO1, XRCC5, XRCC6, XRN2, YBX1, YBX3, YTHDF1, YTHDF2, YTHDF3, ZC2HC1A, ZC3H15, ZC3HAV1, ZFP91, ZNF787, ZRANB2
